# pyruvate dehydrogenase (acetyl-transferring) activity

Organism: Canis lupus familiaris
Source: Gene Ontology annotations
Aspect: molecular function
Evidence codes: IBA biological aspect of ancestor; IEA electronic annotation; ISS sequence or structural similarity

Catalysis of the reaction: N(6)-[(R)-lipoyl]-L-lysyl-[protein] + pyruvate + H+ = N(6)-[(R)-S(8)-acetyldihydrolipoyl]-L-lysyl-[protein] + CO2.

Genes annotated directly (2):
- LOC119879505 (pyruvate dehydrogenase E1 component subunit beta, mitochondrial-like): enables, IEA; IBA
- PDHA1 (pyruvate dehydrogenase E1 subunit alpha 1): enables, IEA; ISS | contributes to, ISS

Identifier: GO:0004739
Synonyms: pyruvate dehydrogenase (lipoamide) activity
Parent terms: is a oxidoreductase activity, acting on the aldehyde or oxo group of donors, disulfide as acceptor
